Gene set: Complement activation
Species: Homo sapiens
Database: Harmonizome dataset WikiPathways Pathways 2024
Description: Any process involved in the activation of any of the steps of the complement cascade, which allows for the direct killing of microbes, the disposal of immune complexes, and the regulation of other immune processes; the initial steps of complement activation involve one of three pathways, the classical pathway, the alternative pathway, and the lectin pathway, all of which lead to the terminal complement pathway. (Gene Ontology, GO_0006956)
Link: https://www.wikipathways.org/pathways/WP545.html
Set type: pathway
Association: protein-pathway associations from curated pathways
Measurement: association by literature curation

Genes (23):
- C1QA (complement C1q A chain)
- C1QB (complement C1q B chain)
- C1QC (complement C1q C chain)
- C1R (complement C1r)
- C1S (complement C1s)
- C2 (complement C2)
- C3 (complement C3)
- C4A (complement C4A (Chido/Rodgers blood group))
- C4B (complement C4B (Chido/Rodgers blood group))
- C5 (complement C5)
- C6 (complement C6)
- C7 (complement C7)
- C8A (complement C8 alpha chain)
- C8B (complement C8 beta chain)
- C8G (complement C8 gamma chain)
- C9 (complement C9)
- CD55 (CD55 molecule (Cromer blood group))
- CFB (complement factor B)
- CFD (complement factor D)
- CFP (complement factor properdin)
- LOC107987478 (cytochrome P450 2D6-like)
- MASP1 (MBL associated serine protease 1)
- MASP2 (MBL associated serine protease 2)
